Organism: Homo sapiens
Source: Enrichr library Rummagene signatures
Set type: gene sets mined from supplementary tables of open-access papers
Resource: https://rummagene.com/

Labelled up (13):
TBX18 GATA4 NTRK3 BLVRB KLHL6 SLC60A2 NEUROD4 POT1 VIM PPARG KITLG OPRK1 TSC2

Gene set: PMC4893630-srep27357-s4.xls-GO BP Up Regulated B2-Unnamed 8
Study: PMC4893630
